Organism: Homo sapiens
Source: Alliance of Genome Resources disease annotations
Evidence codes: IAGP association of genotype and phenotype; IEP expression pattern

Associated genes (4):
- JAK2 (Janus kinase 2): implicated, IAGP
- APOA1 (apolipoprotein A1): marker, IEP PMID:21145806
- F5 (coagulation factor V): implicated, IAGP PMID:9245936; IAGP PMID:26238013; IAGP; 2 more
- MTHFR (methylenetetrahydrofolate reductase): implicated, IAGP PMID:12221667; IAGP PMID:26238013

Disease: Budd-Chiari syndrome
A hepatic vascular disease that is characterized by a spectrum of disease states, including anatomic abnormalities and hypercoagulable disorders, resulting in hepatic venous outflow occlusion.
Identifier: DOID:11512
Synonyms: BDCHS; Chiari's syndrome; Chiaris syndrome; Chiari syndrome; hepatic vein thrombosis; hepatic venous outflow obstruction
Parent terms: is a syndrome; is a hepatic vascular disease; is a Venous Thrombosis
